# Pou3f4 (POU domain, class 3, transcription factor 4)

Organism: Mus musculus
Source: DoRothEA, low-confidence levels D and E
Confidence scale: A (highest, curated) to E (lowest, predicted from motifs or co-expression)

Confidence E, positive mode of regulation (587):
Adtrp, Sppl2c, Jkampl, Lhx1, Skic2, Tspan13, Dscam, Map3k14, Pim2, Mapk1, Synpr, Cldn14, Tmprss11f, Defb36, Gabrg1, Nfia, Cnrip1, Plekhg2, Brinp3, Smim19, Gbp2b, Tex55, Barhl2, Cyp2a22, Cdh8,
Cimip1, Scaf4, Serpinb6d, Sst, Pla2g2f, Aldh1a7, Nr0b1, Umod, Svil, Ptbp2, Spmip8, Gcg, Sephs1, Tas1r1, Or8h10, Atp6v1c2, Gadd45a, Spx, Or8u8, Pdyn, Otx2, Hoxa13, Aimp2, Cobl, Rras,
Leprot, Rhoh, Ppp1r17, Mobp, Krtap1-5, Ceacam15, Mta2, Cstdc2, Nrip1, Morn5, Aven, C1rb, Aldh1a1, Khdc1b, Itsn1, Kcnip4, Sesn3, Bicd1, Tnpo1, Lonrf1, Ngb, Fam110a, Nlrp4a, Glce, Hoxd13,
Gbp2, H2bc3, G6pc3, Ttll6, Gpatch1, Epb41l3, Cplane1, Slc27a2, Tex15, Cdh22, Ldb2, Or8h9, Hexb, Pcp4, Clcn5, Cyp2c55, Clpb, Garin5b, Nrl, Cpn1, Blnk, Hoxc11, Mid1, Syt17, Bicc1,
Clasp2, Zhx3, Svs3a, Mog, Zic3, Fam25a, Svs3b, Cbfa2t3, Fcho1, Slco1a4, Ceacam9, Endou, Dpysl2, H2bc21, Plppr5, Cic, Fam117a, Gabra5, Htr2c, Nutm2, Adam30, Chrna4, Ocm, Prrc2a, Or8h7,
Dock5, Slc32a1, Kcne1, Pth, Serpinb6c, Arhgef3, Rit2, Six3, Adam28, Prdx5, Armc3, Semg1, Ctxn3, Mlh1, Ncor1, Rel, Fbxo9, Ube2s, Ranbp9, Il16, Ccdc27, Opa3, Serpinb6a, Polm, Nlrp4f,
Jkamp, BC035947, Pfkfb4, Upk3a, Itfg2, Ptprh, Ovol2, Donson, Cntn4, Cdc25b, Trmt112, Slc39a12, Cdk14, Ttc29, Vmn1r233, Or4k15c, Olig1, Maob, Yme1l1, Cpsf4l, Sh3yl1, Sycn, Mn1, Cyp2a12, Cyp2d26,
Usp49, Triqk, Top1, Cyp2d34, Ank1, Bpifa3, Btbd8, Lgals7, Lima1, Spata31d1c, Zcchc2, Fam3b, Spin2f, Atf7ip, Or4k15b, Ascl1, Pank1, Mthfd2l, Adamts6, Tcf4, Rab4b, Frem1, Foxg1, Gabrg2, Ccdc33,
Tmem52b, Krtap7-1, Serpina7, Zfp532, Neurod6, Nrxn3, Smim22, Tti2, D630023F18Rik, Slitrk3, Dlgap1, Pde2a, Etl4, Wscd2, Spata31d1d, Fezf2, Dlx6, Amer3, Galnt1, Lrfn5, Rgs8, Krtap5-2, Tmem179, Dazl, Gabra3,
Hapln1, Sh3gl3, Gpcpd1, Pcdh8, Dicer1, Rassf10, Hpca, Slc39a13, Bpifa5, St8sia3, C1ql2, Plppr2, 4933402J07Rik, Scaper, Pfkfb1, Phc2, Spmap2, Spin2e, Ripply2, Plp1, Cul7, Gnrh1, Cryzl1, Pcyt1b, Brca1,
Zng1, Atp6v1h, Ajuba, Dll3, Krtap4-7, Banf2, Lipg, Hs3st4, Mosmo, Mid1ip1, Atp8a1, Pdcl2, Sh3bgrl, Nlrp4b, Egr2, Nlrp4e, Dcx, Defb41, Tmem39b, Lyn, Mrpl46, Aptx, Zdhhc22, Dao, Krt222,
Vps35, Fam181a, Slc22a6, Sbf2, Gh, Cst9, Tmem270, Nlrp4c, Cyp2d12, Dmrtb1, Ugt3a1, Cndp1, Gabra1, Dnah3, Srebf2, Ssty1, Tipin, Rab18, Adam2, Nrxn1, Larp4, Pmaip1, Cntnap4, Cacng2, Vps54,
Art5, Tas2r131, Hoxa10, Lrfn2, Myo9a, Csf3, Vmn1r235, Cdk2, Hmgn5, Ice2, Lpl, B3glct, Dennd4c, Nkx3-2, Tln1, Syt16, Lipi, Pcm1, Gtf2h4, Zfp9, C1ra, Creb3, Nedd4l, Adap2, Egln3,
Ina, Zswim6, Gad2, Sema3f, Hcrt, Sytl5, Senp6, Dthd1, Myocd, Khdc3, Sox11, Kif5a, Ms4a15, Unc45a, Usp54, Celf2, Cpeb3, Marchf4, Bpifa1, Ldlrad3, Eif4e3, Ccdc116, Vcpip1, Khdc1a, Med16,
Alk, Nxph1, Nefl, Nt5c3, Grm3, Sall3, Srf, Myh13, Usp3, Gria2, Guca1a, Abi1, Chmp7, Dnah5, Mapt, Grip1, Dzank1, Zfp428, Cdk16, Ndufa9, Nap1l4, Ccdc42, Ugt3a2, Cyp2d10, Cacng3,
Gpr37l1, Aadacl2, Htr5a, Nde1, Ddah1, Dlg2, Fa2h, Sohlh1, Mef2b, Opalin, Vstm2b, Rlbp1, Amph, Sos2, Ccdc182, Spata31d1a, Cage1, Slco1a6, Tktl2, Fscb, Spmip9, Lepr, Spin2d, Rnf40, Cimip6,
Hdac9, Map2k5, Pom121l2, Ankrd34c, Lrtm2, Mrps18a, Cyp2d22, Smad2, Smarcc1, E2f3, Epha5, Tnrc6b, Hnf1b, Cntn1, Khdc1c, Gkap1, Tbc1d2b, Wdr41, Topors, Gk2, Sytl2, Myo6, Pclo, Rexo1, Stx12,
Zfp78, Sin3b, Uncx, Krtap8-1, Myh8, Six6, Erp27, Kcnj16, Ccer1, Xcr1, Or4k15, Rttn, Slc17a1, Nrip2, Olfm2, Cyp46a1, Tas2r136, Sinhcaf, Wnt7a, Mesp1, BC051142, Slco1a5, Tjp2, Syndig1l, Vstm2a,
Nol9, Atoh1, H3f3b, Id2, Zic5, Odad4, Rad51ap1, Matn3, Nt5c, Agap2, Otos, Slc25a31, Iqgap2, Myod1, Banf1, Sez6, Ntsr2, Piwil4, Siah3, Pcdh10, Slco1a1, Ppp4r3b, Rph3a, Mt4, Tas2r120,
Fryl, L3mbtl4, Pum3, Chrnd, Pax2, Mmd2, Lrp4, Spag9, Adrb3, Wfdc11, Dmrt1, Spata31d1b, Ptpn20, Slitrk1, Lgr4, Vmn1r234, Zfp592, 4930590J08Rik, Ube2e1, Ralgapb, Mef2c, Lmo3, Rgs7, Kctd8, Slc17a6,
Secisbp2l, Myadml2, Ccdc122, Ndst2, H3c10, Mtmr10, C5ar2, Gtf2a1l, Pik3c3, Xbp1, Vmn1r237, Rchy1, Dach2, Pmch, Cbln2, Mark4, Lrrtm4, Spin2g, Ctnna2, Adgrv1, Sorbs1, Camkv, Mab21l2, Xrn2, Fam163b,
Cyp2d11, Cyp2d40, Serpinb6b, Phf24, Rpl10l, Nfat5, Rfxap, Serpinb6e, Bpifb2, Ca1, Or8h8, Setd4, Vmn1r236, Garin3, Galnt4, Ptger3, Kash5, Poc1b, Grwd1, Nkx2-2, CK137956, Prrg1, Crh, Olfm3, Tmprss11e,
Arpp21, Csn3, Map3k8, Gfap, Tph2, Ccdc107, Cyp2d9, Fgr, BC048671, Drc7, Isx, Cdsn, Slc6a9, Cdh12, Usp34, Tbc1d21, Actr8, Olig2, Gpr6, Ar, H2bc14, Snx29, AW554918, Cimip4, Pcsk2,
Actl6b, Ifnb1, Tmem235, Cylc1, Krtap29-1, Sertm2, Sntg1, Fstl5, Pmel, Cd300lb, Abcb5, Ssty2
